Organism: Schizosaccharomyces pombe
Source: Gene Ontology annotations
Aspect: molecular function
Evidence codes: IDA direct assay

Genes annotated directly (1):
- hpt1: enables, IDA PMID:5123876

GO term: xanthine phosphoribosyltransferase activity
Catalysis of the reaction: diphosphate + XMP = 5-phospho-alpha-D-ribose 1-diphosphate + xanthine.
Identifier: GO:0000310
Synonyms: xanthine-guanine phosphoribosyltransferase activity
Parent terms: is a purine phosphoribosyltransferase activity
